AVJR
Caenorhabditis elegans, WormBase anatomy annotations

Neuron, synapses like AVHL/R

Identifier: WBbt:0003846
Parent terms: is a lateral ganglion right neuron; is a head neuron; is a AVJ; is a embryonic cell

Genes expressed here (31):
- flp-12 (FMRF-Like Peptide): WBPaper00024197; WBPaper00060815
- egl-4 (cGMP-dependent protein kinase;cGMP-dependent protein kinase egl-4): WBPaper00005774
- C33A12.4 (TFIP11): WBPaper00024994
- glr-1 (Glutamate receptor 1): WBPaper00002309; WBPaper00060815 | enriched, WBPaper00061340
- srg-25 (Serpentine receptor class gamma): uncertain, WBPaper00053510
- rig-1 (neuRonal IGCAM): WBPaper00033047 | enriched, WBPaper00061340
- ceh-48 (One cut domain family member): WBPaper00060123 | enriched, WBPaper00061340
- eat-4 (Major facilitator superfamily (MFS) profile domain-containing protein;putative vesicular glutamate transporter eat-4): uncertain, WBPaper00003349
- flp-26 (GGAGEPLAFSPDMLSLRF-amide): WBPaper00060815
- srx-3 (7TM GPCR serpentine receptor class x (Srx) domain-containing protein): WBPaper00053510
- mls-2 (Homeobox protein mls-2): WBPaper00060123 | enriched, WBPaper00061340
- daf-14 (Smad-related protein daf-14): uncertain, WBPaper00003883
- glr-4 (GLutamate Receptor family (AMPA)): WBPaper00060815
- add-1 (Adducin-related protein 1;Class II aldolase/adducin N-terminal domain-containing protein): WBPaper00040733
- lin-41 (Protein lin-41): WBPaper00061922
- hlh-34 (Helix-loop-helix 34): WBPaper00041278; WBPaper00046333; WBPaper00059537; 1 more
- exc-7 (RRM domain-containing protein): WBPaper00058767
- ser-5 (G-protein coupled receptors family 1 profile domain-containing protein): WBPaper00041278; WBPaper00046333
- srx-113 (7TM GPCR serpentine receptor class x (Srx) domain-containing protein): uncertain, WBPaper00060815
- ida-1 (Receptor-type tyrosine-protein phosphatase-like ida-1): WBPaper00004433
- nlg-1 (Carboxylesterase type B domain-containing protein;Neuroligin-1): WBPaper00055922
- unc-42 (Homeobox protein unc-42): WBPaper00003555; WBPaper00061549 | enriched, WBPaper00061340
- unc-30 (Homeobox domain-containing protein;Homeobox protein unc-30): WBPaper00060123 | enriched, WBPaper00061340
- lin-11 (Protein lin-11): WBPaper00004906; WBPaper00050810; WBPaper00060123; 1 more | enriched, WBPaper00061340 | uncertain, WBPaper00003025
- cam-1 (Tyrosine-protein kinase receptor cam-1): WBPaper00003851 | enriched, WBPaper00061340
- dkf-2 (Serine/threonine-protein kinase dkf-2): WBPaper00035080
- pdf-1 (Pigment dispersing factor homolog pdf-1): WBPaper00060815
- ceh-10 (Homeobox protein ceh-10): WBPaper00002186
- xdh-1 (xanthine dehydrogenase): WBPaper00059258
- unc-103 (Cyclic nucleotide-binding domain-containing protein;Potassium voltage-gated channel unc-103): WBPaper00005799
- tab-1 (Homeobox domain-containing protein): WBPaper00023035; WBPaper00060815

Genes expressed here: WBPaper00034741 (6):
che-7, inx-12, inx-18, inx-8, unc-7, unc-9

Genes expressed here: WBPaper00060123 (13):
- ceh-21 (Homeobox protein ceh-21)
- ceh-100 (Homeobox domain-containing protein)
- ceh-44 (Homeobox protein cut-like ceh-44)
- ceh-41 (Homeobox domain-containing protein)
- zfh-2 (Zinc Finger and Homeobox;Zinc finger homeobox protein 4;Zinc finger protein)
- ceh-88 (Homeobox domain-containing protein)
- ceh-74 (Homeobox domain-containing protein)
- ceh-39 (Homeobox protein ceh-39)
- ceh-82 (Homeobox domain-containing protein)
- ceh-30 (Homeobox protein ceh-30)
- ceh-58 (Homeobox domain-containing protein)
- zag-1 (Zinc finger E-box-binding homeobox protein zag-1)
- ceh-38 (Homeobox protein ceh-38;One cut domain family member)

Genes expressed here: enriched, WBPaper00061340 (292):
aak-2, aat-4, abhd-5.2, abu-10, acr-12, acr-14, acy-1, acy-4, aex-3, arl-1, arrd-2, arrd-4, atic-1, B0286.1, B0491.6, bath-30, bcmo-1, ben-1, C05C12.1, C05D12.4, C05E11.3, C06E1.9, C07G1.15, C09F5.1, C09F5.3,
C13G5.2, C14A11.5, C14A11.9, C14B4.2, C26B9.6, C29H12.6, C32B5.13, C35C5.10, C35E7.6, C38D9.2, C40A11.7, C40H5.2, C44H9.6, C50H2.13, C52B9.10, C54D2.6, cal-2, calf-1, cank-26, casy-1, ccch-5, ccdc-149, cdd-2, cdh-4, ceh-12,
cfi-1, cgr-1, chdp-1, cln-3.2, cmd-1, col-129, coq-3, cpx-1, cutl-15, cyp-13A11, D1079.1, D1081.4, D1086.3, D2023.3, daam-1, dgk-5, dhs-12, E02A10.3, eat-5, ebp-2, egl-21, eva-1, F02C12.3, F07A5.4, F08F3.1,
F08G12.5, F09F7.5, F09G8.5, F10E7.1, F10E7.9, F13A2.10, F13E9.11, F20D6.8, F20H11.4, F22E5.2, F28E10.1, F29A7.4, F29G6.1, F32A7.8, F32B5.2, F32D1.3, F33A8.7, F35B12.10, F37A8.5, F39B2.3, F40G12.2, F44F4.15, F45E12.6, F46B6.2, F46H5.5,
F47G9.6, F53G12.9, F54E4.3, F55D10.4, F56A8.8, F58E2.3, fbxa-156, fbxa-179, fecl-1, fmi-1, fozi-1, frm-1, frpr-5, glb-10, glb-15, glb-33, glr-2, glr-7, gopc-1, gpa-2, gpa-7, gpc-2, gpr-158, gst-40, gtl-1,
gtnt-52, H10D18.1, his-35, his-41, hot-4, ift-43, imph-1, inpp-1, ints-8, jip-1, jkk-1, K02D3.1, K08C9.5, K09C8.9, K09E9.4, K09F5.6, K11H12.9, K11H3.4, lad-2, lec-3, let-99, lido-4, lin-2, lin-31, lips-1,
lon-2, lron-13, lron-3, M01G12.9, M02A10.1, M176.5, mab-20, magu-3, maph-1.1, marc-4, max-1, mboa-3, mdl-1, mec-12, mkk-4, ncs-6, nep-26, neto-1, nex-1, nlf-1, nlp-4, nlp-67, nlr-1, nmtn-1, npr-23,
npr-26, nrsn-1, nssp-1, nssp-19, nssp-2, nssp-30, nssp-48, nssp-84, oxy-5, pacs-1, pag-3, pbo-4, pghm-1, plc-1, pod-1, ppk-2, ppm-1.H, ppw-2, pqn-18, ptp-3, pud-4, qui-1, R04E5.7, R09H10.6, rabi-1,
rbf-1, rga-6, ric-19, rig-5, rpy-1, sad-1, sax-3, sbt-1, sdz-32, sem-4, shc-2, sipa-1, slc-17.1, sma-10, smp-1, snf-1, sod-5, sol-1, sol-2, spp-24, srd-33, srh-147, srh-48, srz-24, stg-2,
sto-6, sue-1, syd-1, T02E9.5, T04F8.9, T10B5.4, T13F2.6, T14B4.9, T14G11.1, T18D3.9, T19D12.6, T22B2.1, T22G5.3, T23F2.2, T23F2.3, T23F2.4, T23F2.5, T28D6.4, taf-6.2, tag-180, tba-1, tbc-16, tppp-1, twk-40, ubh-1,
ubql-1, unc-104, unc-17, unc-38, unc-53, unc-69, unc-76, vab-1, vhp-1, W01C8.1, W05H12.1, W07A12.8, Y106G6G.2, Y110A2AL.4, Y113G7B.11, Y116F11A.3, Y17G7B.22, Y43B11AL.1, Y47A7.2, Y48C3A.18, Y51H4A.938, Y54E10BL.3, Y54G2A.26, Y57E12AL.2, Y57G11C.22,
Y59A8B.21, Y59C2A.1, Y60A3A.24, Y66D12A.16, Y71F9B.13, Y73F8A.5, Y92H12BM.1, Y94H6A.12, ZC334.7, ZC443.4, ZC449.4, ZC487.1, ZK1010.10, ZK54.3, ZK742.6, ZK867.2, ztf-15
